Organism: Mus musculus (genes given as human orthologs)
Source: Harmonizome dataset Allen Brain Atlas Adult Mouse Brain Tissue Gene Expression Profiles
Set type: tissue
Association: gene-tissue associations by differential expression of gene across tissues
Measurement: gene expression by in situ hybridization

High expression (419):
GPI ATP2A2 ZRANB3 RELL1 IL23A PDLIM1 SHCBP1L HEATR3 SLC14A2 ZNF592 ATRIP CCN1 DTD2 PTK2 MGAM CPXCR1 STX11 MAPK10 TRIB1 OR2AG1 NCALD IER5 ARC MOB3A PITX3
ORC1 CNOT7 YWHAB COL5A1 TNMD MSANTD3 OXCT1 GXYLT2 POLD3 OR13A1 GGN GPA33 SEMA3G POP4 GALNT9 CAP1 IGFBP4 SPIB GALE SUN1 MSRB1 GPHB5 PRCP ZCRB1 ZMIZ2
HP1BP3 SLC35F1 KHDRBS3 GLB1L2 GNG12 NDUFAF8 CD34 SLC6A16 OR9Q1 TLE4 PIP5K1C MPHOSPH6 THBS4 INTS7 KIF20A ADNP LRRC8B DHH ATP8B2 RBBP4 PHF21B TANC2 CD79B BOLL GPR162
NDFIP2 KLHL41 TDRD1 FBXL16 PPID DNAH14 E2F8 NR4A3 MAP3K5 HS3ST2 OR4D5 CATSPERD INS IGSF9B LIMCH1 SH3BP5L GRAMD1B ARHGAP25 TET3 HOXD12 ITPRIP RPRM NPTX1 BTBD8 SLC60A1
ELL2 B3GALT1 RNF24 PCDHA12 ZNF507 EI24 IPMK TMEM200A B3GALT2 DYNC2I1 ATP1A1 NRARP CLSTN2 USP2 OR4K2 ZNF426 MYL4 ICA1 LARGE2 IGSF21 HSD17B4 HOXC10 IL17RA WDR62 DPY19L1
HMGCR SHMT2 MALL TBC1D24 CASZ1 FGF5 GDF7 SSTR4 SRA1 ARSK VIPR1 PPP1R3B SHISA4 MIEF1 HACL2 SHB SEMA3E NSMCE4A KIAA1217 STX1B NUDT17 PIP4K2A DIRAS2 SEH1L NT5C2
C8orf34 UBXN2B ARL4D TBR1 ETV5 RBM18 NECAP2 TRDMT1 CPLX3 SERINC4 MED14 KLHDC3 LCLAT1 OSBPL10 PTK7 PKHD1L1 PLEKHG5 TRIM59 DNAI2 COX20 SFRP5 PCDHA10 FBRSL1 SUMO2 WNK4
SHOC1 POU4F2 KLF9 IFI35 ARL1 PRRT3 YEATS4 TRHDE KRT80 ACTG2 PCNA YPEL3 NMRK2 PEDS1 ADAMTS9 IFITM5 ASAP1 APH1A PATE2 ALDH3A2 ARL13A NME4 RYR2 SASH3 RAB1A
NEMP2 SCN1B ZNF606 PTGS1 LOXL4 SYTL2 VKORC1L1 OR8H1 SOAT2 PPT1 UBE2I ZNF226 WDR4 FHIP1B KCNIP3 FOS PLXNA3 MIDN NR3C1 MMP17 SOX18 FEZF2 SLC35F4 NEU3 BBLN
ORC6 NR3C2 CHSY3 THG1L ROCK2 LRCOL1 MYBL1 PCDHB4 IRF5 BANP BMP3 LRP2 MICAL2 ADNP2 ASH1L MITD1 DLL4 PLXNA2 GNPNAT1 PRRG3 RTF2 OR10J5 METTL6 SLC8A1 CUZD1
XKR7 MARCHF9 SKA1 MEF2D SERINC2 SDK2 SPRED2 TMOD4 RASL12 DHX16 DTWD1 EFR3A ZDHHC9 NDST1 PCDHGB3 HSD17B6 NCKAP1L RAB11FIP4 COL6A1 VOPP1 CHMP7 MLLT10 LRRC19 ZBTB17 TERF2
GRM3 LY6E TAF9 DOK5 CHCHD5 FBLN2 ITIH4 NUDT4 DOC2A GATD1 DPYS MYL6 RNF43 GNB1L DKK3 NFYA ATP2B1 RGS12 EPHB6 ANKRD33B SEPTIN9 GPR161 MAST3 KCNK2 ZNF326
CRX HSPG2 PDE4A PACS1 FLT3LG ADD1 DGKE NSL1 RAG1 KLF4 MAN1C1 CCKBR KIF11 TMPRSS11E B9D2 PTPN1 CLIP2 LRRTM3 CTPS2 GDNF PDE1A MYO1F CDH18 PIP5K1A SETD3
CCAR2 CA1 GPD2 RPGRIP1 FLRT1 VPS37B ATF5 NBEA SEPTIN7 CCL13 RXFP1 GZMA KBTBD2 TMEM178A CEP15 CPB2 TIFA PEX11A TESMIN HOXD13 TTC9B FRMD6 SCGB1A1 SLCO4C1 E2F1
PSD3 BNIP3L ERBIN TNRC6B SLC35B3 TRMT44 CREBBP ST6GALNAC6 LAMC2 DPY30 RMDN1 SSPN RGS11 PTPRE QTMAN ACTR1B EGR3 ID2 MFSD2A SIRPA UNC50 PRRG1 ZNF239 CYTH2 G3BP2
PHC1 ITGA5 RAB26 POPDC3 SPHK2 TRIM65 TMEM151A RIIAD1 EXOC3L4 PUS7L FGF21 PSMD3 IGFN1 GATA6 POLR2G CCDC125 QRFPR KCTD17 R3HDM2 CDPF1 ZNF511 USP25 PKNOX2 SLC35F3 FAM110C
TTC23 EFHD2 RAB28 SLC16A8 FAM3C SIX6 CENPB CUEDC1 PPP6R1 CCN2 STARD3 OR11L1 DIO2 PER1 LSM11 SLC9A3 DNAJB9 PDK1 PDAP1

Low expression (452):
PRDM6, TGFBR2, ART4, AVPR2, ZNF217, ENO4, GPX2, TEX55, TFPI, GLRA1, P2RY10, HAS1, BMX, AUNIP, BCLAF3, LRRC27, ERI1, USP18, ANKFN1, ANKUB1, CIDEB, RAB39A, ZNF780A, CHRM5, KIF17,
ALOX5, GJB5, SPMAP2L, TAFA4, PDGFRL, SLC25A24, PTPN13, LEO1, TNIP3, PDE8A, CHTF18, LRCH1, APOOL, P2RY1, ABCG2, ZDHHC19, ARMH1, MAP3K19, TMEM207, MSL1, STKLD1, ATP11C, GKAP1, CTXN2, MOSPD1,
TAS2R16, TMIGD1, SERPINA5, CCDC171, TAPBP, TMUB1, PJVK, CCDC34, ZMPSTE24, EPHX3, ZFAND2A, ADAM28, RELB, NALCN, UBL4A, PDK4, ABCC12, CDKN3, C16orf54, GNG7, NDNF, CD5L, TIMP3, KERA, KRT26,
COL9A1, GRHL2, CDH17, PPP1R27, PEBP4, FFAR4, COL4A5, ENTPD2, HNF4G, TMEM106C, GLI1, GPR149, NAA80, SLC39A12, TMEM17, D2HGDH, CYP1B1, PLXNB2, MIP, CDC50B, KCNG2, RTKN2, ALS2, BBOX1, GEMIN4,
PUDP, ELOF1, UBLCP1, SERPINE2, DPP6, TAS2R60, SSC4D, HBEGF, MACROD1, TP53I13, LRRC14B, CRYZ, EMG1, CRTAP, OAS1, DCK, STYXL1, CLRN3, LMOD2, STK31, DSP, NMU, RPP21, SPAST, WDR55,
SDCBP2, SNED1, BMPR1B, ANGPTL4, HCN3, FIGN, SEC24C, BMP2K, PANX3, CLEC14A, TMEM168, DOCK11, CREB3L1, DECR1, SULT1C3, ADH7, HEPHL1, ARHGAP30, ACTR5, VAV1, IL17RC, SCPEP1, TAFA5, SH2D1A, LYZ,
SLC38A10, MOGAT1, HBP1, ITPKB, FAM169A, AXDND1, ODAD1, GPN3, ARHGAP22, TLR7, SREBF1, DOCK7, DNAJB4, SFRP2, TIGD3, AHCYL2, ISYNA1, ZC2HC1C, ZBTB41, SLC25A32, MRPL19, RTN4IP1, PKP4, NANOG, ANGPTL2,
ALDH16A1, MIA2, ZNF503, POLK, TTLL1, FOXF1, TTC36, HPCAL1, OR51T1, OR52L1, ZNF519, HMGXB4, SPP1, METRN, ZKSCAN5, CAPN5, SRD5A3, RLIG1, GJA8, TSSK1B, DACH2, EDN2, DCLRE1C, FBXL21P, SARNP,
TCN2, BEX3, FAM20C, TMED10, TRIM2, SPATA18, RBP1, IGFBP7, GSTM2, CNPY1, ZBTB49, WDR38, ZNF518A, EPO, MMP9, PIK3AP1, SOX13, SLC22A12, MTARC1, SHE, PTH, DNAJC1, SDC4, KIAA0040, REPS1,
G6PD, ARL6IP6, PLD2, SLC23A3, MUC20, CAPN9, EIF3F, SGPP1, MCC, ADHFE1, MZT2A, CD300LG, LSM3, CYP2C9, RPP30, PATZ1, ELMOD2, TRARG1, NID2, WDR46, C14orf119, TSHZ1, PNP, ASB14, LMCD1,
SMO, LIPI, NOC3L, KCNH2, AKR1D1, CEP120, TMPRSS11A, CD177, MYLK, EPC1, CDH3, FASTKD5, BET1, SLC22A13, NOP9, ENOX2, AGMO, CD200R1, TBX21, HSD17B2, ATOH1, PAG1, CHRNE, SLC16A9, CREBZF,
RASIP1, BRS3, NRIP2, ACY3, GSAP, MESD, CFTR, APOE, AMDHD2, NUTF2, CCR3, CHD7, MRGPRX3, NUCB1, PLAC8L1, ZSCAN22, KCNJ14, ATOX1, SLC6A12, TREX1, DNAJC5G, MAP3K4, ARHGAP6, NUP98, PPCDC,
MAP3K20, IRX4, RAG2, MKNK1, BTBD16, RFX3, MYL9, SKAP1, PLEKHD1, STEAP1, C9orf85, NUBP2, C19orf38, IFNLR1, FASTKD2, CABP2, DPH6, DNAJC11, TXNRD3, SLC35A3, STAB1, TMEM171, TMEM231, DOCK5, MGP,
CLPTM1, IFIT1, JKAMP, ISOC1, LETMD1, CDC42EP5, GPLD1, ZBTB7C, SPAG1, ANKRD65, ADAMTS17, DNAAF9, KCTD4, RPL13, TTF2, FTCD, MMP15, TYW3, COL8A2, TEKTL1, SIGLEC8, SLC22A8, CARD9, ZNF23, MALSU1,
HLA-DQA1, CXCL3, METTL21A, ECH1, COPA, DDB2, MED8, TBC1D10C, SLC30A10, TMCO5A, BBS2, NANOS3, TVP23A, MRFAP1, MORN2, DNM2, BCAR1, BIRC5, RANBP17, SHROOM4, DENND6A, NSG1, STX18, EAF2, ARRB2,
MASP2, HORMAD2, PNPLA5, ACTRT2, ARL10, CCL11, REC8, COL9A2, TYK2, PPIH, PFN4, SRPRB, ACSL5, NAT1, HOOK3, ANKRD2, ISL1, GRB10, CD69, AGTRAP, LOC100506944, NSUN4, ADORA3, TMEM273, ZNF454,
BRICD5, C11orf97, BPHL, SHQ1, DTNA, FHDC1, CCDC177, NIPSNAP1, GRIA4, CFH, TCEA3, INSL5, SLC25A17, SOS1, EBF3, H3C8, HMGCS2, ACTL7B, SLAMF7, PLA1A, AAR2, TNFSF13B, PDE3A, CP, PLPP4,
C3orf52, MPZL3, TMEM114, C10orf62, HMGA1, PPEF2, TOP3A, TTC21A, IGFBP3, PARP9, LGR5, LOC101929469, EXOSC3, CYP2E1, LIPH, SOX6, TEX35, SMS, GARIN2, MYC, PDP2, PPP4C, GTF2A2, CACNB2, ZNG1A,
SPAG7, PTPN22

Gene list: Primary visual area, layer 6b
